Organism: Caenorhabditis elegans
Source: TargetScan Worm 6.2
Method: predicted from conserved seed matches in 3' UTRs; 8mer sites are usually the strongest, then 7mer-m8 and 7mer-A1

Predicted targets with a conserved site (103):
4-NITROPHENYLPHOSPHATASE aakg-1 adt-2 anp-1 B0238.9 C30F12.3 C38H2.2 cah-4 catp-7 chup-1 clh-3 col-169 cosa-1 cut-4 cyy-1 dnj-24 dyf-5 eat-16 egl-13 esterase esyt-2 ets-4 F02E9.7 F10D11.2 F19C6.2
F26A3.4 F45D3.3 F47D12.10 F54B11.5 fib-1 flcn-1 gck-1 gei-3 glb-29 hbl-1 hel-1 hint-3 ifet-1 ipla-7 jamp-1 kca-1 kin-19 kin-9 klp-15 klp-7 let-92 lin-66 lipase M01B12.4 M01H9.3
M05D6.8 M60.6 man(9)-alpha-mannosidase mboa-2 mel-26 memi-1 memi-2 memi-3 mep-1 mig-15 mig-5 mltn-1 mob-3 mop-25.2 msi-1 mtm-3 myrf-2 nmy-3 nspg-5 ntl-4 oac-46 par-1 pbs-5 pde-2 peroxidase
plc-4 pmp-1 prmn-1 prp-38 puf-9 pycr-1 rad-54.L rap-2 rskn-2 rsp-2 serp-1.2 T04C12.7 T05C1.1 T05E7.4 T28B11.1 tmd-2 tmem-184 trak-1 trpp-8 tth-1 unc-18 valv-1 vha-1 wdr-37 Y32F6A.4
Y73F4A.2 ZK1290.14 ZK484.6

microRNA family (representative): cel-miR-246
